# superficial stratum of r9BM

Organism: Mus musculus (genes given as human orthologs)
Source: Harmonizome dataset Allen Brain Atlas Adult Mouse Brain Tissue Gene Expression Profiles
Set type: tissue
Association: gene-tissue associations by differential expression of gene across tissues
Measurement: gene expression by in situ hybridization

High expression (1645):
MAD1L1, ANKMY1, FGF23, ACSL1, WNT4, EEA1, METTL6, DOCK11, RAB11FIP4, ALOX12, C19orf44, RTKN, SLC1A2, MMP23B, USP9X, LRRC10B, OPN4, TMEM220, MORF4L2, SLC28A1, ALPK1, ADA, GBE1, ANTXR1, DENND4A,
KLHL28, COL4A3, HS1BP3, CHST3, AKAP6, CREG2, RBPJL, CDK16, TMTC4, EPB41L1, ARL14, KRTAP15-1, DCSTAMP, CCNDBP1, PCOLCE, RTTN, ISG15, ABCC5, ZNF362, SEMA3D, KLHL31, SAA2-SAA4, NCAPD3, FOXO4, LIN7A,
CXXC4, KCNA6, CRNKL1, ZNF474, SLCO2A1, LGALS9B, FN1, TTC8, ABTB2, SP4, IMPA2, SGSM2, FJX1, PRKAG1, SMC6, REG3G, PKIA, CFI, EBF2, ATP13A5, ZNF711, CLASP2, PNMT, RIMS4, EGFL7,
UTP15, ZBTB7C, PCSK4, UBE2D1, KCNJ12, PLCXD2, RAB11FIP5, TMC3, NUDT16, MPZ, MFSD1, KXD1, ADRA1D, SLC35G2, SPDL1, PKP1, MRPL57, VPS51, TADA2A, NTF4, HPCAL1, BTC, KCNE4, RBPJ, SLFNL1,
CTSS, CYB5A, NDUFA2, MIXL1, OSTN, KLHDC2, GABRA6, WFDC5, RASSF2, PAX7, PXYLP1, NHEJ1, FLYWCH2, EXOC5, OBI1, NSMCE4A, DNAJA1, STXBP5L, RBM26, PNLIP, USP21, CCNL1, SELENOV, TENT5D, CCDC15,
RUNDC1, BTG4, CPXM2, GJA8, CD79B, LOX, TMEM202, PISD, RIBC1, SMTN, HPCA, SPAG9, IFT54, SDR16C5, ADAM11, GCNT3, PROM2, EFHD1, RPAP1, RACK1, NLRC4, IGFBP1, TEX12, PTK7, RRAS,
FBXO6, HPS4, FAM120A, EPHX3, CNTNAP2, CTRL, CHURC1, TCTA, CNTRL, STK31, C1QTNF9B, SEZ6L, TSPAN3, TESK1, KRT31, IL17RD, SLC38A9, AQP5, SORCS2, CASS4, TGIF2LX, RALYL, RNF144B, NUDCD2, TNNI3,
DPY19L4, TMEM163, NCF1, POU4F1, PURG, ZNF516, MTCH1, GUCY1B1, KCNE3, FIBP, ATP10B, SLC35B4, MFAP5, CRISPLD2, VPS4A, CSNK2A2, MGAT5B, RPS20, WNT7A, SAXO1, GABRG1, PTRH2, TOB1, TTF2, DPYSL5,
CENPK, MUSTN1, SHISAL1, CCDC80, DAB2IP, HTR2A, TNS2, RUSC2, SLC6A15, DTX3, CCDC28B, SEPTIN7, MAGEE2, PIWIL4, DPT, PLG, KEAP1, NYAP2, POU2F3, CHMP2A, CCSER2, FHIT, GJD2, INTS6L, MAST4,
DLX5, SPEN, TRAM2, DNAH11, NALF1, CREB3L1, EPB41L5, CD274, CNOT6, KDM2B, SNAP23, RXRB, LYRM9, KMO, IL1R2, DCTD, CACNA1E, HNF4A, SZT2, PIP4P1, CFP, SFN, STAC, THAP1, RBBP8,
LRRC69, CYP1A1, TAF1D, MOGAT1, THEM5, MAPK12, SLC33A1, UBR4, CFAP20, ZNF235, CIT, LGI2, UBA2, ZNF664, DHRS7, SNRNP35, UTRN, SLC25A24, CTDSPL, RAB26, NOD2, NR3C2, ARID1A, CNGB3, RYBP,
GBA1, NEK8, RPL8, GAB1, CAVIN2, SLC2A5, LAG3, SPMAP2L, SUCLA2, HEATR6, KRTCAP2, CEBPA, AJAP1, YOD1, CPNE8, GATA5, ZNF524, PSMB6, ADAM32, KANSL2, SLC22A13, SCN11A, CCR7, TMEM204, SNX14,
HEPHL1, CCDC87, HTT, ZNF567, DCST1, JUNB, POU4F3, RASGEF1B, KCNQ3, ELMOD3, CNGA4, FRMD4B, DECR1, L3HYPDH, DBNL, BCL6B, TGM5, PTS, SOX10, FAM170A, NUFIP1, NMU, YIPF1, SPRR1A, MAGT1,
LGSN, KLHL14, HEATR5A, LMO2, LY6D, SPARCL1, MRPS35, PID1, MTRF1L, PDE1C, PDCL, CRH, SLC44A4, UCK1, CCNA1, CTNNA3, NCOA4, CTSV, BPIFB2, MINPP1, CLCA1, PPP1R16A, ZNF518A, ZNF770, AGO2,
CYB561D1, CXCL3, WIPI2, ARL9, GATB, PTPMT1, USH1C, OBSCN, CD300LD, CRABP2, ANKRD46, CRADD, SAP18, ZNF420, FRS3, PLSCR3, DKK4, SULT4A1, SMARCA4, TMEM160, SEMA5B, SAMHD1, CCR6, LY9, BCL2L11,
ERI1, RBMX2, PREB, PMEL, DHRS9, GPR75, FSD1, FZD6, SMARCC1, PASK, SEC16B, CER1, SLC7A6OS, CATSPER3, JKAMP, RELB, SFTPD, RANBP1, DBT, SUPT3H, KCNG1, NLRP12, SHH, ZNF341, RRAGC,
C9orf50, TSR3, RNF6, ERP44, COP1, IL17RC, NECAB2, MYL9, GMNN, STPG4, DBP, ZNF385B, TMEM236, TOR4A, RPS6KL1, GLIS1, GFAP, RPL15, DNAJB7, DAPK2, COL24A1, CAMK2D, LEPROT, SMIM14, CBX2,
TSSK2, WNT8B, OVCA2, PPP2CB, IGF1, ATF7, PARD6G, SIN3A, HIPK1, APLNR, SFRP1, PRG2, CAPZA3, ATG12, VDR, PTPN14, ATP6AP2, SVIL, TMUB1, RUFY2, ATP6V1C1, MBD4, SPTA1, USP50, ANO9,
PRSS21, PLAC8, PCDHB16, GPX7, SERPINI1, DHRS11, PCDHGB2, ADAM19, FAM149B1, ACSF3, RNF115, SLCO3A1, SMAGP, MANBAL, TCF23, SPATA3, C9orf43, TSLIG3A, IRF7, ABCD4, COQ4, BRCA2, MPPED2, CAMK1, KLHL7,
RAD9B, ATG16L1, GRAP, MMP3, PDK3, SEC61B, HEMK2, ATP1B4, MORN3, MCM2, PTAR1, GPR19, MBIP, RBM38, DSTN, RAB39A, PRDM6, TMEM169, HSPA12B, BBS2, RBM44, PRUNE2, ITGAE, HSD3B1, PDLIM5,
PSMB5, CCDC34, WDR31, SEC61G, SOS2, GREB1L, CADPS, CTBS, RIPK2, CYP4A11, FAM149A, SLC18A1, STOML2, BAZ2B, DPYSL4, TCFL5, CNN1, ORC3, NDRG2, TBC1D9B, SCNN1A, TROAP, EARS2, C1D, ERCC6L,
OR51F2, BUB1, PRPH2, TMUB2, TULP4, ZNF786, ZNF32, PGM1, TRIM28, LAT, LEFTY1, TMEM229A, RCL1, B3GALT1, ADAM29, CCNE2, SETD7, ZNF358, HOXD13, ZC3HAV1L, GPN3, TCEA2, NAGA, FMN1, ZBTB10,
CXorf66, UGT3A1, HDLBP, RPL13A, PAN3, TLR2, DND1, WAC, GJC3, SLF1, CNIH3, TEX55, LRRC52, CCDC92, ODAM, PTX4, G0S2, OR2V2, ARRDC2, RBM19, PPM1D, COL9A1, C4orf17, NUDT21, BTBD1,
AFAP1, BLTP3A, SUGP2, OXA1L, ANO2, NOP9, LIN9, IFNGR1, ZNF521, VARS1, IQCJ, TMEM185B, MAGEB18, PODN, ENKD1, NKG7, PADI2, GPRIN2, GYS2, TRAF4, NYAP1, KIAA1328, KLF7, HTR5A, OR3A3,
ADCY7, FOXL1, BSND, DLX2, ESPL1, PDE4B, RBM4B, SNX32, USO1, IL20RA, LCK, RECQL4, CDK5RAP1, ATF5, LYPLAL1, FBXO43, CNIH1, CNTN2, WDR18, PFAS, SSTR5, RUBCNL, COX6A1, FHL5, MAPRE1,
SASH1, AIRE, DYRK1A, NHP2, PKD1L1, KIF13A, PRKCA, IL20RB, ARMC7, PWP1, BPNT1, CDHR5, BTBD10, CIDEB, SLAMF9, COPS5, MAFG, NPM3, OR4B1, MYBPC2, TMEM60, PNN, MAB21L1, BRAP, PNRC1,
POLR3E, INAVA, ZFP37, DNASE1L3, GCNT2, LRRC66, AASS, AKR1E2, ARPC1B, TMEM117, SLC22A3, OR52L1, CASP2, APCS, EPHB4, ACER1, NDUFAF1, NFATC2IP, SEPTIN14, CKAP2, SEC16A, FBF1, SGO2, KCP, GEMIN4,
C3orf62, PRDM10, LPAR3, TMEM52B, SYNJ2BP, MC3R, IKBKB, XRN2, ADAMTS16, CBX8, SUCNR1, DOCK9, HOXC4, IL31RA, NKAIN3, ABHD11, CDKN2B, CYP4F8, NPVF, AOX1, ST6GALNAC3, SPMIP3, RUNX1, COL6A2, FNDC11,
VMP1, H3C8, OR5J2, PFN4, RCBTB2, FECH, LCN10, DHRS1, NLRP5, MYRFL, FAM180A, NR1D1, COX16, ZC3H11D, TMF1, RHOA, TRMT6, RPP14, FBLIM1, HAX1, OR51E1, RSPH4A, RRM1, CSHL1, RAB29,
NACA, EXOC6, LCA5L, VEZF1, FAM168B, GLCE, INSM2, SASS6, DAP3, ZFP82, ASPDH, LOXL2, CA3, MATN3, COMMD2, GRAMD2A, FCGBP, OCIAD2, RER1, PMP22, TRPM1, TMEM11, MED18, CFAP107, HES7,
MARCHF1, TSR2, RAD54L, SLC68A1, ASTL, C12orf42, SRGAP1, AURKAIP1, ZNF750, REG1B, SPAG11B, ANGPTL1, EFR3B, COL19A1, KLKB1, METTL14, FAM178B, TMC6, MRAS, OR4M1, CCAR1, FBXL9P, GALC, BIVM, PTF1A,
INSIG1, RINL, KANK1, MYL12B, GCC1, CCL17, ARHGEF10, ARSJ, TERB2, MPP4, SELENOP, LRRC42, PALS1, ERP27, YPEL5, SPMAP2, AMZ1, SRD5A3, NR2E3, DNAAF9, TBC1D23, PCDHGA6, ARHGEF17, SDF4, MYOT,
CTNS, PTPRCAP, ZNF471, NRCAM, ASIC2, KDM4C, AQR, SORT1, OVCH2, LAMTOR2, USP14, PLIN1, OMG, BDKRB2, METTL18, RPH3A, ZFP69, TIMP1, SYCN, PPM1G, RPS13, CSNK1G3, RAD51C, OAZ1, ADGRG3,
VWF, MOSPD3, TUB, TSPYL5, MYH7, ZNF729, PLIN5, B4GALT4, CDKN2A, MFSD8, MKI67, VEGFD, ZNF503, TKTL1, NEMP1, ADAMTS14, PRSS22, SLC33A2, SNX11, MCPH1, PRKD2, ACSL5, GNGT1, GRIN3B, ICAM1,
KCTD21, HGH1, RAD54L2, CLEC4M, VANGL2, RPL27A, SNAI3, PRKD3, WDFY3, CDKAL1, EDN2, ITGA11, ODF2L, GATAD1, SETBP1, ADAMTS6, PEX11B, DPH6, THBD, BHLHA15, SLC38A1, RNF20, PCDHA6, AIFM2, AP5S1,
SFXN3, SNX20, RIOK1, PRSS45P, NOC3L, GPR88, CFB, MARCHF4, TMC1, TTC24, ABHD10, PNPLA6, ADAM30, USP53, SPESP1, CAV1, GFPT2, ATP12A, GARIN5B, PLEKHN1, SOX6, TBKBP1, DAZAP2, SBNO1, MAFK,
ZNF174, PDPN, CENPT, ZBTB37, PIGW, MLXIPL, DDAH2, LSM14B, TAGLN3, ARHGAP44, COL22A1, ADGRG2, ABCA4, HSPA13, LRRC8A, AGR2, UEVLD, ALAS2, RPE65, PHF21B, ARID5A, HYAL3, CLDN11, HOXB4, PRF1,
NUF2, HDAC5, ID3, OR6S1, TLE6, LY6G5C, RIN2, ZDHHC23, RAB4A, RAB20, H2BC17, ZNF623, C1GALT1C1, MUM1, ZBTB21, ZFYVE21, MPI, SMPDL3A, SLC25A35, LMF1, PLA2G4A, IL15RA, ARHGAP17, TAAR6, EFCAB7,
DCT, VPS37A, MRPL32, MNMIP1, ROPN1L, HGS, KNSTRN, HOXD4, ACKR2, UBQLN3, SMPD1, ARHGEF1, KRT13, CERS5, SFRP2, TMOD3, ABCG2, RIT1, KRT4, WIPF1, HUS1, DIAPH3, HIF1A, CDX2, MCM3,
PCDHA4, GPSM3, PSMF1, WNT6, SLFN5, MBP, MPZL3, ROMO1, RP9, PIM2, OR52J3, RGS18, IGFBP3, SLC8A1, MAML3, TPP1, KCNJ8, BNIPL, GBP3, TRPC3, PSKH1, RBM11, FAF2, MEGF8, KDM6A,
TBC1D31, DRC10, TLN1, TMEFF1, TRIB3, OCM, ITGA10, CFAP74, FSD2, BRCA1, MBNL3, EML6, HDHD3, KMT2C, CAPS2, SERPINB2, GBX2, TEKT4, TMEM175, STAT5A, COMMD10, NLRP9, EDF1, DOK5, GIN1,
SNCAIP, PRSS27, RIC8A, ALPG, STX8, UBE2O, SRPK3, VMA22, NPFF, MED19, PAK2, CCDC70, TMEM37, PHKG2, NANP, ATRAID, DMAC1, BCAS2, AHRR, AMFR, C1QB, RPL7A, OR2T8, ALG9, LRFN3,
RPL7L1, NSMCE1, HECTD2, ZNF513, RCAN3, NAT8, GAL, REM1, EDEM1, RPS11, ATP1B3, WDHD1, HSD17B1, MYH13, PCDHB8, TMEM95, IQSEC1, CPNE4, RANBP6, WBP2NL, IYD, JAML, PIH1D1, CD14, ITGA2B,
DTX2, MAP7D1, RPS6KA6, SHISAL2B, USP44, OLFM2, FKBP9, AZIN2, ETNK1, MDFI, RAD51D, EVPL, PARP10, PTER, ADAT1, SCARB2, SYAP1, DNAAF2, PANX3, ZSWIM9, ATOH1, CDK6, UGT2B28, ZNF408, PFN1,
LYPD3, SMOC2, RHEBL1, IP6K2, PCGF3, RPS6, TREM1, AKAP1, SMARCA1, UNC119, SNAP29, RWDD2B, ARID4B, MAPK3, CPA1, RAD21, C3orf52, FSHR, DMAC2L, SPATA32, MEP1B, TTC38, MAG, PRDM2, RGS14,
KRT32, FAM170B, RS1, FREM1, C5AR1, CCDC159, LY75, GOLPH3L, GFER, CYP1B1, AVPR2, ARHGAP21, POU2AF1, MAGEB1, ZNF208, SERP1, SMG5, GPHB5, PPP1CA, MON1A, TBX6, RUFY4, RFTN2, BIN3, FGB,
CCDC82, BPIFA3, BAIAP2L1, RNF34, RGS17, KRCC1, PSMD8, TMEM114, MPDZ, NHLH1, NLRP2, RETSAT, RAD54B, RBM18, MRO, RPTN, SAMD11, PTTG1, DSC3, TAS2R38, SLC8B1, TNIP3, CD40LG, SRMS, RNF213,
TRPV1, GLDN, GARNL3, TMEM221, PHAX, DTYMK, CHCHD4, LAMP1, KIF12, SLC36A4, LILRB3, LMO7, CST7, PPIA, SHCBP1L, EMP3, PSENEN, CCNB2, LIPE, FREM2, PGD, DNMT3B, ACBD6, METTL4, FCGRT,
DAB2, EVA1A, ABCD3, SLA, PSMA7, URGCP, SART3, SERPINB12, PRELID2, SOX17, RYR1, NCKAP1, ERICH6B, PRSS42P, TRIOBP, CLDN8, GABPA, BCAT2, SH3BP5L, SPATA20, TOP2A, PRR5, MOCOS, PIK3C3, PHTF2,
ASPA, CATSPERB, ABHD15, SYTL4, ATG9A, SLCO6A1, PATZ1, ACP6, ZDHHC4, UFSP1, ALLC, HIP1R, LIAT1, RNF216, TRMT10B, ENO1, FGG, GTF3C4, TMEM54, GALNT11, AMT, EFCC1, BPIFA1, CAVIN1, SOCS6,
RLBP1, SLC9B1, VAX1, AIPL1, DOT1L, MROH7, UXT, TMTC2, H2AZ2, SCN10A, FAM209B, IGFBP6, ERCC8, FGL1, MAP7D3, SEC31A, RPS28, LYZ, ACKR4, TCF25, ARHGEF2, MFAP2, PPARG, MKRN1, TMEM101,
ATP6V1F, ZNRD2, STAG3, FNDC3B, DERA, SAMD3, IMMP2L, ADGRF2P, FGF12, PIGF, SLC16A14, FOSL2, PEX7, CD300LG, ZNF641, COPS3, SPNS3, FBXO42, GEMIN6, TMEM38A, RAVER1, PARVB, OR51A7, HMX3, ZC3H8,
NOTCH3, PXMP4, PCDHA13, PSMD11, CXCR1, TRAK1, ZNF251, CREB5, CD177, PRKCSH, ST8SIA4, CHDH, OR52B4, ZNF76, MRPS11, CRIP1, FAM3B, EFCAB5, TCAIM, LRRC63, PLK3, MAF1, PELI1, S1PR4, ELF4,
INSL6, NLRX1, PATL2, MRPL33, STBD1, FZD1, ZBTB6, INTS8, TDRD1, HOXD8, TTLL6, EIF2S1, DPM3, STAT4, EDDM3B, ASF1B, H1-6, SGPL1, IRF1, OR5A1, NXNL2, TULP3, EPCIP, GRAP2, SMC5,
NOC2L, PLD5, APOBEC2, ERBB2, CREBZF, SERPINA11, GNG3, KRT14, MYPN, AHSG, CYP4F22, SERP2, PEX6, XIRP1, NRXN1, INTS9, ZNF296, TLK1, PPP6C, LOC728637, CLDN4, OR11L1, DCAF5, ABRAXAS1, SEMA4A,
FASLG, GSN, LCN9, TDRD3, ZNF169, COL8A2, NT5DC3, C8orf33, NOP56, GAB3, TAF6, KRTAP13-2, SLC13A4, CTNND2, SLC10A7, ENTREP1, RGS5, KRT81, NPAS4, TMEM128, DNAJA2, GSC, MLF1, CXorf65, KANK2,
NODAL, ZIC5, PCLAF, SLC14A2, LRRC3B, CCDC97, RBBP5, PDE3B, G3BP1, CRYBB1, CLEC14A, RPL37A, MAN1B1, REEP1, VPS35L, TNFRSF14, STX7, LGALSL, RBP4, REPS1, PLET1, ATP6V0B, PTP4A3, INHBC, PRORP,
RETN, ADI1, RFX4, BICC1, CHCHD2, MFSD6L, SPCS2, EPPIN-WFDC6, SH2D4A, AIF1, FDXACB1, CPA6, KDM4B, TEK, PARVG, MED12, GPR26, ACADS, SLC35F6, CPSF4L, ENPP4, CHMP1A, SLC20A1, CFAP95, VNN1,
FGD4, CTF1, DERL3, COA8, SHQ1, ESRP1, DENND1B, RMC1, BID, TAP1, RPS17, PHLDB2, SNAP47, PRKCH, ENGASE, SH3RF3, SNURF, SGCE, NAA15, ACSM4, JARID2, NOL3, SPEF1, ISLR, MIER2,
MARVELD1, DAAM2, ZBTB41, AVPR1A, TGFB1I1, VAT1L, KCNRG, APBB3, MKLN1, DGKA, NFKBIE, GPR87, COMMD3-BMI1, TMEM150C, FAM124B, MR1, HYLS1, C6orf15, GIMAP8, ADGRE1, SEPHS1, TXNRD2, CHST6, HOXA9, SFMBT2,
OS9, P4HA2, UNC5B, CASP8AP2, TXNDC8, ANKS4B, CASKIN2, ME1, IPO13, CD5L, PSMB1, RALGAPB, ITLN1, ILK, BDH2, PKDREJ, ERBIN, TRIM47, OR4D6, TRIB2, MICAL3, MRFAP1, DNAJC6, SUN5, CENPP,
RNFT1, RGS19, MGP, LINS1, LEFTY2, KIT, PIEZO1, PDC, PCF11, TUT1, NMUR1, WRAP73, SPRYD7, PLPPR5, AKT1S1, ACTR2, ZNF672, LCN12, PIGP, SMPD3, ASB5, MED4, SERPINB13, ZDHHC22, ARFIP1,
AGR3, AKAP11, ALDH1L2, GGT1, ARNT2, SLC5A6, HDX, PILRA, MRPL54, SPRY1, HIKESHI, NCBP2, AMOTL1, PRKAG3, CDH17, VPS13C, LGALS3, ZNF780A, PPP2R1A, ZNF773, HFM1, SHC3, CAPN3, BECN1, HORMAD1,
SEMA3C, LYG1, OSBP, EMP1, DAZ2, PHLDB1, RSPO2, S100A10, RBP2, SLC25A27, TBXA2R, PRSS56, NSG1, ZZZ3, LHX5, MTR, NFE2L2, LIPH, ASB11, LHFPL3, MOG, GJA3, WFDC2, WNT2B, NR1H2,
MYO5C, NOX1, SLC6A14, ASXL3, ZAN, TTLL9, MOB3A, ATP5PB, ANKRD29, PROKR2, BRD2, PSPN, RIPOR2, KCNJ16, RPL19, TSPAN7, CCR3, AMIGO1, NT5C1B, DUSP2, IFNG, NFKB2, TLCD3A, RNF222, TMEM97,
SLC17A2, CTSK, ARFIP2, SLCO5A1, PLCB2, SLC22A25, NHLRC2, NECTIN3, MTBP, TAAR2, ANGPTL3, RTL8C, RALGAPA2, AJUBA, ERAS, RBIS, CAND2, CIAO3, CEP295, HMBS
